GO term: mRNA export from nucleus in response to heat stress
Species: Sus scrofa
Database: Gene Ontology annotations
Description: The directed movement of mRNA from the nucleus to the cytoplasm during a heat stimulus, a temperature stimulus above the optimal temperature for the organism; in particular, a process that enables an organism withstand exposure to temperatures that would otherwise lethally impair poly(A)+ mRNA-nucleus export.
Identifier: GO:0031990
Synonyms: mRNA export from cell nucleus during heat stress
Parent terms: is a mRNA export from nucleus; is a cellular response to heat; is a response to nitrogen compound
Aspect: biological process
Evidence codes: IBA biological aspect of ancestor

Genes annotated directly (1):
- NUP160 (nucleoporin 160): involved in, IBA
